GO term: termination of RNA polymerase II transcription, exosome-dependent
Species: Aspergillus nidulans FGSC A4
Database: Gene Ontology annotations
Description: The process in which transcription of nonpolyadenylated RNA polymerase II transcripts is terminated; coupled to the maturation of the RNA 3'-end.
Identifier: GO:0030847
Synonyms: termination of RNA polymerase II transcription, poly(A)-independent; transcription termination from Pol II promoter, poly(A)-independent; transcription termination from Pol II promoter, RNA polymerase(A)-independent
Parent terms: is a termination of RNA polymerase II transcription
Aspect: biological process
Evidence codes: IEA electronic annotation

Genes annotated directly (1):
- ANIA_03812 (exosome non-catalytic core subunit SKI6): involved in, IEA
